# immunodeficiency 58

Organism: Mus musculus
Source: Alliance of Genome Resources disease annotations
Evidence codes: IEA electronic annotation

A combined T cell and B cell immunodeficiency characterized by defective T-cell function with decreased Treg cells and deficient CD3/CD28 costimulation responses in both CD4+ and CD8+ T cells, variable impairment in B-cell function, early-onset skin lesions, recurrent respiratory infections or allergies, and chronic persistent infections that has material basis in homozygous or compound heterozygous mutation in the CARMIL2 gene on chromosome 16q22.1.

Associated genes (1):
- Carmil2 (capping protein regulator and myosin 1 linker 2): implicated via orthology, IEA based on CARMIL2 (Hsa)

Identifier: DOID:0111984
Synonyms: IMD58; severe combined immunodeficiency due to CARMIL2 deficiency
Parent terms: is a autosomal recessive disease; is a combined T cell and B cell immunodeficiency
